Organism: Drosophila melanogaster
Source: Gene Ontology annotations
Aspect: biological process
Evidence codes: IBA biological aspect of ancestor; IEA electronic annotation; IMP mutant phenotype; ISS sequence or structural similarity

Genes annotated directly (12):
- Cog2 (Component of oligomeric golgi complex 2): involved in, IBA; ISS PMID:7962052
- epsilonCOP (Coat Protein (coatomer) epsilon): involved in, IEA
- Gmap (Golgi microtubule-associated protein): involved in, IMP PMID:36103876
- fws (four way stop): involved in, IEA; ISS; IBA
- Cog6 (Component of oligomeric golgi complex 6): involved in, IEA; ISS
- Bet3 (Blocked early in transport 3): involved in, ISS; IBA
- alphaSnap (alpha Soluble NSF attachment protein): involved in, IMP PMID:17151602
- Golgin84 (Golgin-84): involved in, IMP PMID:36103876
- Cog1 (Component of oligomeric golgi complex 1): involved in, IEA; ISS
- brun (brunelleschi): involved in, ISS; IBA
- SIDL (Shal Interactor of Di-Leucine Motif): involved in, ISS; IBA
- Tmf (TATA element modulatory factor): involved in, IMP PMID:36103876

Genes annotated directly: involved in, IBA (8):
betaCOP CG31495 comt Nsf2 Rab6 Vti1a Ykt6 zetaCOP

Genes annotated directly: involved in, ISS (5):
Cog3, Cog4, Cog7, Cog8, Gos28

Further genes annotated to more specific terms (3):
CG15099, sau, CG9590

GO term: intra-Golgi vesicle-mediated transport
The directed movement of substances within the Golgi, mediated by small transport vesicles. These either fuse with the cis-Golgi or with each other to form the membrane stacks known as the cis-Golgi reticulum (network).
Identifier: GO:0006891
Synonyms: intra-Golgi transport
Parent terms: is a Golgi vesicle transport
Child terms with annotated genes: retrograde transport, vesicle recycling within Golgi (12); inter-Golgi cisterna vesicle-mediated transport (1)
